# claustrum cartilage

Organism: Danio rerio
Source: ZFIN single-gene phenotypes, by affected structure or process
Aspect: zebrafish anatomy

Postcranial axial cartilage and Weberian ossicle that is located dorsal to the scaphium. The claustrum is bilaterally paired.

Genes whose perturbation gives this phenotype (1):
- fgfr3 (fibroblast growth factor receptor 3): (ossification delayed) fgfr3<zf3388/zf3388> (AB) ZDB-PUB-200710-20; (ossification delayed) fgfr3<zf3389/zf3389> (AB) ZDB-PUB-200710-20

Identifier: ZFA:0000637
Parent terms: is a postcranial axial cartilage; part of Weberian ossicle
